pexophagy
Mus musculus, Gene Ontology annotations

The selective autophagy process in which a peroxisome is degraded by macroautophagy.

Identifier: GO:0000425
Synonyms: macropexophagy
Parent terms: is a macroautophagy; is a autophagy of peroxisome
Aspect: biological process
Evidence codes: IBA biological aspect of ancestor; IEA electronic annotation; IMP mutant phenotype; ISO sequence orthology; ISS sequence or structural similarity

Genes annotated directly (8):
- Acbd5 (acyl-Coenzyme A binding domain containing 5): involved in, IEA; ISO
- Atm (ataxia telangiectasia mutated): acts upstream of or within, ISO | involved in, ISS; IEA; ISO
- Pex10 (peroxisomal biogenesis factor 10): acts upstream of or within, ISO
- Pex12 (peroxisomal biogenesis factor 12): acts upstream of or within, ISO
- Pex2 (peroxisomal biogenesis factor 2): acts upstream of or within, ISO | involved in, ISS; ISO
- Pex5 (peroxisomal biogenesis factor 5): acts upstream of or within, ISO | involved in, ISS; ISO
- Pjvk (pejvakin): involved in, IMP PMID:30936319
- Sqstm1 (sequestosome 1): involved in, ISS; IEA; ISO

Genes annotated directly: involved in, IBA (9):
Rb1cc1 Wdr45 Wipi1 Wdr45b Pik3r4 Wipi2 Pik3c3 Atg2b Atg2a
